Organism: Homo sapiens
Source: Harmonizome dataset GeneRIF Biological Term Annotations
Set type: biological term
Association: gene-biological term associations from literature-supported statements describing functions of genes
Measurement: association by literature curation

Genes (9):
- NEFL (neurofilament light chain)
- MFN2 (mitofusin 2)
- MT-ATP6 (mitochondrially encoded ATP synthase 6)
- TNFRSF11B (TNF receptor superfamily member 11b)
- GJB1 (gap junction protein beta 1)
- TNFSF11 (TNF superfamily member 11)
- MPZ (myelin protein zero)
- SOD1 (superoxide dismutase 1)
- GDAP1 (ganglioside induced differentiation associated protein 1)

Gene set: charcot
